Organism: Sus scrofa
Source: Gene Ontology annotations
Aspect: cellular component
Evidence codes: IBA biological aspect of ancestor; IEA electronic annotation

Genes annotated directly (2):
- KCTD8 (potassium channel tetramerization domain containing 8): is active in, IBA; IEA
- NRXN3 (neurexin 3): is active in, IBA; IEA

Genes annotated directly: is active in, IEA (9):
CACNA1A, CACNA2D1, CACNA2D3, CPLX3, FZD3, HCN1, ITGA3, LPAR2, NTNG2

Genes annotated directly: is active in, IBA (9):
A0A287A4G3, KCTD12, KCTD16, LRFN3, NRXN1, NTM, OTOF, STX11, STX2

GO term: presynaptic active zone membrane
The membrane portion of the presynaptic active zone; it is the site where docking and fusion of synaptic vesicles occurs for the release of neurotransmitters.
Identifier: GO:0048787
Synonyms: active zone plasma membrane; active zone pre-synaptic plasma membrane; active zone presynaptic plasma membrane; pre-synaptic active zone membrane
Parent terms: is a synaptic membrane; part of presynaptic membrane; part of presynaptic active zone
